Organism: Homo sapiens
Source: Gene Ontology annotations
Aspect: biological process
Evidence codes: IMP mutant phenotype

Genes annotated directly (1):
- TANK (TRAF family member associated NFKB activator): involved in, IMP PMID:25861989

GO term: positive regulation of ubiquitin-specific protease activity
Any process that activates or increases the frequency, rate or extent of ubiquitin-specific protease (deubiquitinase) activity.
Identifier: GO:2000158
Synonyms: positive regulation of deubiquitinase activity; positive regulation of ubiquitin hydrolase activity
Parent terms: is a positive regulation of peptidase activity
